# Hyperemia

Organism: Rattus norvegicus
Source: Rat Genome Database disease ontology annotations
Evidence codes: IDA direct assay; ISO sequence orthology

The presence of an increased amount of blood in a body part or an organ leading to congestion or engorgement of blood vessels. Hyperemia can be due to increase of blood flow into the area (active or arterial), or due to obstruction of outflow of blood from the area (passive or venous).

Genes annotated directly (17):
- Cat (catalase): ISO from CTD PMID:10792963
- Il1b (interleukin 1 beta): ISO from CTD PMID:8846404
- Nos2 (nitric oxide synthase 2): ISO from CTD PMID:12646421
- Nos3 (nitric oxide synthase 3): ISO PMID:11668050
- Adipoq (adiponectin, C1Q and collagen domain containing): ISO from CTD PMID:12860835
- Hrh3 (histamine receptor H3): IDA PMID:15381834
- Bdkrb2 (bradykinin receptor B2): ISO from CTD PMID:11837250
- Agt (angiotensinogen): ISO from CTD PMID:15815331
- Lipc (lipase C, hepatic type): ISO from CTD PMID:16330034
- Tac1 (tachykinin, precursor 1): ISO from CTD PMID:10564113
- Cnr2 (cannabinoid receptor 2): ISO from CTD PMID:27611972
- Ada (adenosine deaminase): ISO from CTD PMID:2502780
- Adcyap1 (adenylate cyclase activating polypeptide 1): ISO from CTD PMID:8637627
- Kng1 (kininogen 1): ISO from CTD PMID:11837250
- Egln1 (egl-9 family hypoxia-inducible factor 1): ISO PMID:18096761
- Ptgs2 (prostaglandin-endoperoxide synthase 2): ISO from CTD PMID:11820457
- Adrb1 (adrenoceptor beta 1): ISO from CTD PMID:17345787

Identifier: DOID:9009039
Synonyms: Active Hyperemia; Arterial Hyperemia; Hyperemias; Passive Hyperemia; Reactive Hyperemia; Reactive Hyperemias
Parent terms: is a vascular disease
